# cardiac left ventricle morphogenesis (GO:0003214)

Organism: Rattus norvegicus
Source: miEAA, GO Annotations indirect mature

microRNAs (3):
- rno-miR-9a-5p
- rno-miR-34a-5p
- rno-miR-34a-3p
